Gene set: abnormal regulatory t cell number
Species: Mus musculus (genes given as human orthologs)
Database: Harmonizome dataset MPO Gene-Phenotype Associations
Description: deviation from the average count of the specialized subpopulation of T cells that act to suppress activation of the immune system and thus maintain immune system homeostasis and prevent pathological self-reactivity (Mammalian Phenotype Ontology, MP_0004972)
Link: http://www.informatics.jax.org/searches/Phat.cgi?id=MP:0004972
Set type: phenotype
Association: gene-phenotype associations from phenotyping studies of knockout mice
Measurement: association by various assays depending on phenotype

Genes (54):
- AIRE (autoimmune regulator)
- ARL4D (ARF like GTPase 4D)
- BACH2 (BACH transcriptional regulator 2)
- BATF (basic leucine zipper ATF-like transcription factor)
- BCL2L11 (BCL2 like 11)
- CARD11 (caspase recruitment domain family member 11)
- CARMIL2 (capping protein regulator and myosin 1 linker 2)
- CD1D (CD1d molecule)
- CD247 (CD247 molecule)
- CD27 (CD27 molecule)
- CD28 (CD28 molecule)
- CD40LG (CD40 ligand)
- CD5 (CD5 molecule)
- CD70 (CD70 molecule)
- CD86 (CD86 molecule)
- CTSV (cathepsin V)
- E2F1 (E2F transcription factor 1)
- FADS1 (fatty acid desaturase 1)
- FOXP3 (forkhead box P3)
- GPR15 (G protein-coupled receptor 15)
- HLA-DQB1 (major histocompatibility complex, class II, DQ beta 1)
- IDO1 (indoleamine 2,3-dioxygenase 1)
- IER3 (immediate early response 3)
- IKBKG (inhibitor of nuclear factor kappa B kinase regulatory subunit gamma)
- IL15 (interleukin 15)
- IL2 (interleukin 2)
- IL2RB (interleukin 2 receptor subunit beta)
- KRAS (KRas proto-oncogene, GTPase)
- LAIR1 (leukocyte associated immunoglobulin like receptor 1)
- LGALS9B (galectin 9B)
- MAP3K14 (mitogen-activated protein kinase kinase kinase 14)
- MARCHF1 (membrane associated ring-CH-type finger 1)
- MIR155 (microRNA 155)
- NCKAP1L (NCK associated protein 1 like)
- NFKB1 (nuclear factor kappa B subunit 1)
- NFKBIA (NFKB inhibitor alpha)
- PDCD1 (programmed cell death 1)
- PEX3 (peroxisomal biogenesis factor 3)
- PI16 (peptidase inhibitor 16)
- PTPN22 (protein tyrosine phosphatase non-receptor type 22)
- SELL (selectin L)
- SETD5 (SET domain containing 5)
- SGO1 (shugoshin 1)
- SYTL1 (synaptotagmin like 1)
- TESPA1 (thymocyte expressed, positive selection associated 1)
- TGFB1 (transforming growth factor beta 1)
- THBS1 (thrombospondin 1)
- THEMIS (thymocyte selection associated)
- TXNIP (thioredoxin interacting protein)
- VDR (vitamin D receptor)
- WDR37 (WD repeat domain 37)
- XCL1 (X-C motif chemokine ligand 1)
- ZAP70 (zeta chain of T cell receptor associated protein kinase 70)
- ZNF335 (zinc finger protein 335)
